Organism: Homo sapiens
Source: DGIdb

Targets (6):
- TTK (TTK protein kinase): inhibitor; GuideToPharmacology
- MAPK10 (mitogen-activated protein kinase 10): inhibitor; GuideToPharmacology
- MAPK9 (mitogen-activated protein kinase 9): inhibitor; GuideToPharmacology
- MAPK8 (mitogen-activated protein kinase 8): inhibitor; GuideToPharmacology
- LRRK2 (leucine rich repeat kinase 2): inhibitor; GuideToPharmacology
- RPS27 (ribosomal protein S27): TTD

Compound: BOS172722
